GO term: malate:proton symporter activity
Species: Escherichia coli K-12
Database: Gene Ontology annotations
Description: Enables the transfer of a solute or solutes from one side of a membrane to the other according to the reaction: malate(out) + H+(out) = malate(in) + H+(in).
Identifier: GO:0015366
Synonyms: malate:hydrogen symporter activity
Parent terms: is a malate transmembrane transporter activity; is a solute:proton symporter activity
Aspect: molecular function
Evidence codes: IBA biological aspect of ancestor; IDA direct assay

Genes annotated directly (1):
- dctA (C4 dicarboxylate/orotate:H(+) symporter): enables, IDA PMID:5999; IBA
